Transcription factor: ZNF395 (zinc finger protein 395)
Species: Homo sapiens
Database: ChEA3 tissue library, retina
Content: genes co-expressed with the factor in samples of this tissue

Co-expressed genes (300):
SYF2, ACSS3, CCDC28A, ZNF12, DARS1, PLIN2, NOAZFP, VEGFA, EGLN1, HADHB, PPP1R3B, TDRD3, PEX2, EMC2, S100A7, CLIP4, HPS3, CAB39L, RPL23AP97, NMNAT3, SDAD1P1, RWDD2A, CCNHP1, HBP1, LMBRD1,
CREBL2, RNF139, HSF4, GUCY2EP, AC015688.3, CGNL1, ADRA2B, LIMCH1, BDH2, RNF141, RP11-137J7.3, SARAF, FTH1P7, BMS1P3, ZNF862, RP5-875O13.7, AC104843.3, RP1-302D9.5, PSAP, RRAGD, DIP2C, ZNF658B, RSU1P1, FIG4, NUDT12,
TCEA1P2, SOWAHB, RHOBTB3, SLC15A4, FAM162A, TRIQK, INSIG2, LYPLAL1, IL33, CXXC5, TIMP3, ARLN, PEX19, AC007919.18, DHX32, EAPP, RP11-747H12.7, STK24P1, MAGEA7P, COX6CP6, ACAD10, C2orf72, NAMPTP3, RPL22P18, MFF,
MMUT, CSAG3, CSAG2, POLR2M, RAB11FIP1, GOLGA7, RETREG2, RPS16P9, MAGEA2, TPT1, UCP1, CCDC121, CRYL1, ANKRA2, STK24, HILPDA, TVP23C-CDRT4, PTEN, FOXO1, PJA2, GPNMB, VTI1B, SPART, ARRDC3, DENND2B,
RP11-54D18.2, PNPLA5, CCNG1, TRIM63, CAMLG, CFAP96, PABIR1, RPL7P1, TINF2, FAM110C, RAB30, GMPR2, KRCC1, NIPSNAP2, RPL31, CYP39A1, RP11-10G12.1, PDK4, NOL3, CDK18, TMEM167B, AP1S2, AC007967.3, GCA, ANKMY2,
RNF13, PIP5K1B, DNAJB9, ANAPC16, ZMYND11, RP11-903H12.5, RP13-88F20.1, CSAG4, RP11-256K7.1, RASSF8, RPL17P50, CAPN3, IRF2BP2, CIRSR, GAPDHP22, STK39, P4HA1, XXBAC-B444P24.10, CPEB4, PEX6, GEM, CTD-2073O6.1, CDC26, METTL14, BTG1,
SPATA13, RPL21, SASH1, CDK19, BNIP3, RP11-796G6.1, SLC25A51P1, CLGN, IDH1, SMIM20, FRS2, RAB27A, MAGEA2B, OR2A20P, MARCHF7, PIP4P2, RP11-446P9.1, ST13P6, TMEM128, CSGALNACT2, RNF19A, RP11-707G14.8, SNX25, SNRPFP1, BCL6,
HELQ, CRYAB, LINC03040, RPL7P55, EIF4BP7, ACRBP, PEX7, SLC2A1, AC007325.3, AC023491.1, RP11-514P8.7, TCAIM, WASHC3, DENND6A, FAM47E-STBD1, SDCBP, CDKN1B, MAL2, TIGD2, ADPRM, SPCS2P4, KSR1, IGBP1, CDC37L1, ABI1,
RP1-241P17.4, NCOA4, NUMA1, PARL, SLC71A1, MST1P2, MERTK, FANCF, EIF4A2P3, CCR9, CNBD1, ARMC10P1, MAP1LC3B2, AMOTL2, CREBRF, TBC1D9, GNPDA2, RP11-307E17.11, CALCOCO2, CLDN12, MYO7A, ZBTB22, VPS41, UBC, ADTRP,
CLNS1A, RGL1, GOLGA8S, UFSP2, RP11-34P1.2, RCHY1, PEX5, CTC-338M12.13, SPAG4, PFKFB4, RBM46, TMEM245, MXI1, BRD9P2, CRBN, FOXO3, OR7E28P, APP, PFDN5, GPS2P1, RP11-345J13.1, IFT70A, CFAP36, PIGV, MPI,
SIAH1, IFT70B, FAM228A, CA3, HDDC2, CCDC85C, RPSAP14, RPL15, RPL3P2, KYAT3, HIBADH, IRF9, SNHG32, MIOXP1, ARHGEF10L, EBAG9, RP11-677M14.5, RPL36AL, CCDC174, ZNF204P, MTSS1, RORC, DAZAP2, CHMP5, RP11-283C24.2,
PNPLA3, KDM3A, ZNF25, UNC50, RP11-889L3.4, BNIP3L, FAHD2CP, HSP90AB2P, NF1P8, ZFAND5, ARHGEF37, AC004951.5, UQCRB, THYN1, MAF, N4BP2L1, TOM1L1, OCIAD1, NBPF11, WDR45BP1, CCDC110, UMAD1, AC079776.4, RP11-403P14.1, PLXND1
